# G42358LZ

Organism: Homo sapiens
Source: Enrichr library GlyGen Glycosylated Proteins 2022
Set type: proteins carrying a glycan
Resource: https://www.glygen.org/

Genes (50):
- KNG1 (kininogen 1)
- C4A (complement C4A (Chido/Rodgers blood group))
- SERPIND1 (serpin family D member 1)
- LPL (lipoprotein lipase)
- BTN1A1 (butyrophilin subfamily 1 member A1)
- F11 (coagulation factor XI)
- CD40LG (CD40 ligand)
- SERPING1 (serpin family G member 1)
- CP (ceruloplasmin)
- CFH (complement factor H)
- F7 (coagulation factor VII)
- F2 (coagulation factor II, thrombin)
- ITIH1 (inter-alpha-trypsin inhibitor heavy chain 1)
- PGLYRP2 (peptidoglycan recognition protein 2)
- LRG1 (leucine rich alpha-2-glycoprotein 1)
- HPX (hemopexin)
- AGT (angiotensinogen)
- HRG (histidine rich glycoprotein)
- APOH (apolipoprotein H)
- ORM1 (orosomucoid 1)
- PON1 (paraoxonase 1)
- ACE2 (angiotensin converting enzyme 2)
- SERPINA3 (serpin family A member 3)
- ITIH4 (inter-alpha-trypsin inhibitor heavy chain 4)
- VTN (vitronectin)
- AFM (afamin)
- PROC (protein C, inactivator of coagulation factors Va and VIIIa)
- ITIH2 (inter-alpha-trypsin inhibitor heavy chain 2)
- CD14 (CD14 molecule)
- TF (transferrin)
- KLK3 (kallikrein related peptidase 3)
- CGA (glycoprotein hormones, alpha polypeptide)
- PIGR (polymeric immunoglobulin receptor)
- AHSG (alpha 2-HS glycoprotein)
- KLKB1 (kallikrein B1)
- LTF (lactotransferrin)
- SERPINA1 (serpin family A member 1)
- APOB (apolipoprotein B)
- SERPINA6 (serpin family A member 6)
- CLU (clusterin)
- HP (haptoglobin)
- JCHAIN (joining chain of multimeric IgA and IgM)
- FN1 (fibronectin 1)
- C1R (complement C1r)
- C6 (complement C6)
- FGB (fibrinogen beta chain)
- AZGP1 (alpha-2-glycoprotein 1, zinc-binding)
- SERPINC1 (serpin family C member 1)
- TGOLN2 (trans-golgi network protein 2)
- C4B (complement C4B (Chido/Rodgers blood group))
